zinc ion transmembrane transport
Candida albicans SC5314, Gene Ontology annotations

A process in which a zinc II ion is transported from one side of a membrane to the other by means of some agent such as a transporter or pore.

Identifier: GO:0071577
Synonyms: zinc II ion transmembrane transport; zinc ion membrane transport; zinc transmembrane transport
Parent terms: is a zinc ion transport; is a monoatomic cation transmembrane transport
Child terms with annotated genes: zinc ion import into organelle (2); zinc ion import across plasma membrane (1)
Aspect: biological process
Evidence codes: IBA biological aspect of ancestor

Genes annotated directly (2):
- ZRT101: involved in, IBA
- ZRC1: involved in, IBA

Further genes annotated to more specific terms (2):
- CAALFM_C406770WA (metal cation transporter)
- ZRT2 (low-affinity Zn(2+) transporter)
